Organism: Canis lupus familiaris
Source: Gene Ontology annotations
Aspect: biological process
Evidence codes: IEA electronic annotation

Genes annotated directly (1):
- EFEMP2 (EGF containing fibulin extracellular matrix protein 2): involved in, IEA

GO term: positive regulation of smooth muscle cell-matrix adhesion
Any process that activates or increases the frequency, rate or extent of smooth muscle cell-matrix adhesion.
Identifier: GO:1905609
Synonyms: up regulation of smooth muscle cell-matrix adhesion; up-regulation of smooth muscle cell-matrix adhesion; upregulation of smooth muscle cell-matrix adhesion
Parent terms: is a positive regulation of cell-matrix adhesion; is a regulation of smooth muscle cell-matrix adhesion
Regulates: positively regulates smooth muscle cell-matrix adhesion
